# Anteverted ears

Organism: Homo sapiens
Source: Human Phenotype Ontology gene annotations

Genes with this phenotype in their diseases (18):
- FGF3 (fibroblast growth factor 3): deafness with labyrinthine aplasia, microtia, and microdontia (OMIM:610706, 11/13)
- KDM2B (lysine demethylase 2B): neurodevelopmental disorder with congenital cardiac defects and variable renal and ocular abnormalities (OMIM:621474, 1/1)
- TAF4 (TATA-box binding protein associated factor 4): intellectual developmental disorder, autosomal dominant 73 (OMIM:620450, 1/1)
- SYNGAP1 (synaptic Ras GTPase activating protein 1): SYNGAP1-related developmental and epileptic encephalopathy (ORPHA:544254, occasional)
- RPL10 (ribosomal protein L10): X-linked intellectual disability-cerebellar hypoplasia-spondylo-epiphyseal dysplasia syndrome (ORPHA:459070, frequent)
- WBP4 (WW domain binding protein 4): NEURODEVELOPMENTAL DISORDER WITH HYPOTONIA, FEEDING DIFFICULTIES, FACIAL DYSMORPHISM, AND BRAIN ABNORMALITIES (OMIM:620852, 1/9)
- MSL2 (MSL complex subunit 2): Karayol-Borroto-Haghshenas neurodevelopmental syndrome (OMIM:620985, 1/25)
- RAP1B (RAP1B, member of RAS oncogene family): thrombocytopenia 11 with multiple congenital anomalies and dysmorphic facies (OMIM:620654, 1/5)
- KANSL1 (KAT8 regulatory NSL complex subunit 1): Koolen-de Vries syndrome (OMIM:610443, 4/11)
- TTI2 (TELO2 interacting protein 2): intellectual developmental disorder, autosomal recessive 39 (OMIM:615541)
- RNU4-2 (RNA, U4 small nuclear 2): neurodevelopmental disorder with hypotonia, brain anomalies, distinctive facies, and absent language (OMIM:620851, 1/49)
- KAT6A (lysine acetyltransferase 6A): autosomal dominant intellectual disability-craniofacial anomalies-cardiac defects syndrome (OMIM:616268, 2/5)
- CACNA1G (calcium voltage-gated channel subunit alpha1 G): spinocerebellar ataxia 42, early-onset, severe, with neurodevelopmental deficits (OMIM:618087, 1/4)
- NHS (NHS actin remodeling regulator): Nance-Horan syndrome (OMIM:302350, 2/2)
- BCOR (BCL6 corepressor): microphthalmia, syndromic 2 (OMIM:300166)
- HMGB3 (high mobility group box 3): X-linked colobomatous microphthalmia-microcephaly-intellectual disability-short stature syndrome (OMIM:300915, 1/1)
- PBX1 (PBX homeobox 1): congenital anomalies of kidney and urinary tract syndrome with or without hearing loss, abnormal ears, or developmental delay (OMIM:617641)
- KCTD1 (potassium channel tetramerization domain containing 1): scalp-ear-nipple syndrome (OMIM:181270, 8/14)

Identifier: HP:0040080
Parent terms: is a Abnormal location of ears
